G95865ZB
Homo sapiens, Harmonizome dataset GlyGen Glycosylated Proteins

Link: https://glygen.org/glycan/G95865ZB
Set type: glycan
Association: protein-ligand (chemical) associations curated from protein association studies
Measurement: association by literature curation

Genes (21):
AHSG, APOB, APOD, CFH, CP, CTSC, F2, HP, IGHA1, IGHG1, IGHG4, IGHM, ITGA2, KLK3, LAMP2, MET, PCYOX1, PON1, PPT1, SSR1, SYPL1
